# calcium- and calmodulin-dependent protein kinase complex (GO:0005954)

Organism: Mus musculus
Source: miEAA, GO Annotations indirect mature

microRNAs (17):
- mmu-miR-122-5p
- mmu-miR-136-5p
- mmu-miR-145a-5p
- mmu-miR-146a-3p
- mmu-miR-146a-5p
- mmu-miR-146b-5p
- mmu-miR-148a-3p
- mmu-miR-148b-3p
- mmu-miR-149-5p
- mmu-miR-152-3p
- mmu-miR-219a-5p
- mmu-miR-24-3p
- mmu-miR-30e-5p
- mmu-miR-340-5p
- mmu-miR-541-5p
- mmu-miR-758-3p
- mmu-miR-7b-5p
